Organism: Homo sapiens
Source: Enrichr library Rare Diseases AutoRIF ARCHS4 Predictions
Set type: genes associated with a disease
Resource: https://amp.pharm.mssm.edu/geneshot/

Genes (200):
AADAC, FMO3, AFM, PLA2G12B, C4B, UGT2B7, SERPINA4, CYP4A22, ACAA1, C4BPA, C9, CYP2C18, C1RL, HAO2, MAT1A, ENTPD5, MGAT4B, ADH1C, ANGPTL3, AOX1, VTN, BAAT, PLGLB2, ARG1, GPT,
F5, UGT2B4, SLC39A14, APOC4-APOC2, CYP8B1, G6PC1, EPHX1, HGFAC, ITIH1, SDS, TDO2, HP, ITIH2, MST1P2, GLUD1, ABCC6, NR1H4, RBP4, CFHR2, ABCG8, CERS2, KHK, SLC22A7, C8A, HSD17B6,
RP5-966M1.6, CYP2E1, BHMT2, CFHR4, DPYS, CFB, SLC22A1, TAT, POR, OTC, HPD, C4A, TMT1A, AMBP, NUCB1, RRBP1, SELENOP, PCYT2, UGT1A4, SLC2A2, ADH4, C2, C8B, GBP7, CYP4A11,
TST, FGB, SLC10A1, C6, C5, NAT2, SLC25A47, EHHADH, CYP27A1, ORM1, ITIH4, SEC16B, CYP2C8, APOC2, HPR, ACSM5, HNF4A, SERPIND1, UROC1, SERPINA1, SEMA4G, LRP5, PON1, SAA4, F2,
PC, C3, SEPHS2, FMO5, ASGR2, HPX, MTND4P20, CES1, PCK2, TF, RBP5, ACOX2, HPN, FGL1, SHMT1, CES2, FTCD, MLXIPL, PLG, ADH1A, PRODH2, MBL2, BHMT, A1CF, F7,
TM4SF5, HAO1, CFI, ABCB4, INHBC, ACSM2B, ASL, GLYCTK, HGD, SLC27A2, ADH6, SERPINC1, ALB, H6PD, SERPINF2, CYP2C9, TMEM176A, FETUB, AGT, CFHR5, SERPINA7, SLCO1B1, RP4-608O15.3, PCK1, APOH,
SULT2A1, SLC28A1, TMPRSS6, AMDHD1, ASGR1, HYAL1, ACSM2A, ITIH3, APOA5, ALDH4A1, AKR1C4, GYS2, SERPINA11, OAF, F11, SLC38A3, FABP1, CYP2D6, KNG1, APOC3, ANG, MOGS, C3P1, FGG, ACOT12,
APCS, TMBIM1, AGXT, PAH, MST1, FGA, NR1I2, AHSG, GJB1, APOC1, SLC26A1, CYP4F12, CFHR3, PROC, SERPINA5, F9, CPB2, ORM2, F13B, CYP4F2, AGXT2, F12, CYP2A6, HRG, UGT2B10

Gene set: Cerebrotendinous xanthomatosis
